Organism: Homo sapiens
Source: UniBind robust binding sites (part 2 of 7)
Method: ChIP-seq peaks with a well-placed motif match, within 1000 bases of a transcription start site; from most of the collection's experiments

Genes with a site, most supported first, continued:
HOXA10-HOXA9, TAX1BP1, TAX1BP1-AS1, CPVL, ZNRF2, ENSG00000237004, KBTBD2, FKBP9, BMPER, HERPUD2, HERPUD2-AS1, GLI3, STK17A, AC004854.2, ENSG00000218586, LANCL2, CCT6A, PSPH, GUSB, ASL, CRCP, ENSG00000290090, KCTD7, ENSG00000284461, AUTS2,
CT66, BAZ1B, BCL7B, VPS37D, ABHD11, AC211433.2, GTF2I, ENSG00000242073, POM121C, RHBDD2, HSPB1, ENSG00000289059, YWHAG, PTPN12, RSBN1L, APTR, PHTF2, TMEM60, MAGI2-AS3, MAGI2, TMEM243, RUNDC3B, AKAP9, FAM133B, CDK6,
SGCE, PEG10, SLC25A13, BAIAP2L1, PDAP1, BUD31, PTCD1, CPSF4, ATP5MF, ATP5MF-PTCD1, MCM7, TAF6, CNPY4, PMS2P1, ENSG00000272752, ENSG00000290682, TSC22D4, NYAP1, AC092849.3, PCOLCE, PCOLCE-AS1, GNB2, TRIP6, MIR6875, TRIM56,
SERPINE1, AP1S1, PLOD3, ZNHIT1, ENSG00000232445, CUX1, SH2B2, DPY19L2P2, ENSG00000228393, PUS7, SYPL1, HBP1, NRCAM, DOCK4, ZNF277, IFRD1, CAV2, CAV2-DT, CAV1, ENSG00000004866, ST7-OT4, ST7-AS1, ENSG00000273596, ENSG00000288635, AASS,
ENSG00000234418, WASL, WASL-DT, GRM8, ARF5, ENSG00000292309, CCDC136, KLHDC10, CEP41, LINC-PINT, MKLN1, CALD1, CNOT4, STMP1, CREB3L2, LUC7L2, TBXAS1, DENND2A, ENSG00000285904, NDUFB2, NDUFB2-AS1, ZYX, FAM131B-AS2, MIR6892, CNTNAP2,
EZH2, ZNF786, ZNF398, ZNF777, ZNF775, SLC4A2, SMARCD3, RHEB, LINC01003, DNAJB6, ARHGEF10, MIR124-1HG, ENSG00000253695, PINX1, TDH-AS1, GATA4, NEIL2, ZDHHC2, SLC7A2, ASAH1, CSGALNACT1, FHIP2B, REEP4, LOC105379321, TNFRSF10B,
TNFRSF10B-AS1, AC107373.3, DPYSL2, PNMA2, SCARA3, INTS9, HMBOX1, DUSP4, RBPMS, GSR, PPP2CB, FGFR1, ANK1, ENSG00000289514, KAT6A, HOOK3, FNTA, HGSNAT, RGS20, AC068389.1, GGH, PDE7A, MYBL1, SGK3, COPS5,
CSPP1, EYA1, STAU2, ELOC, ZFHX4, E2F5, ENSG00000260493, RIPK2, PARAIL, OSGIN2, NBN, C8orf88, RUNX1T1, PDP1, MIR378D2HG, MIR378D2, VIRMA, VIRMA-DT, NDUFAF6, CCNE2, TP53INP1, CFAP418, CFAP418-AS1, SDC2, AC016877.3,
RNF19A, YWHAZ, UBR5, KLF10, ENSG00000253669, ENSG00000253320, ENSG00000253477, RIMS2, LRP12, EIF3E, ZHX1, ATAD2, FBXO32, TMEM65, TRIB1, MYC, ENSG00000289050, ST3GAL1, ENSG00000261220, TRAPPC9, PTK2, DENND3, ARC, ENSG00000289411, LY6E,
ENSG00000247317, RHPN1, RHPN1-AS1, EEF1D, TIGD5, ZNF623, ENSG00000181135, SACK1H, SCRIB, PLEC, CYC1, SLC52A2, SCRT1, VPS28, PPP1R16A, ZNF34, DMRT1, VLDLR, VLDLR-AS1, RFX3, ENSG00000232104, ENSG00000288963, MPDZ, AL162386.2, NFIB,
PSIP1, CCDC171, TZMP1, TOPORS, ENSG00000288684, SMU1, B4GALT1, B4GALT1-AS1, AQP3, ANKRD18B, PTENP1, PTENP1-AS, UBAP2, RN7SKP114, ENSG00000288949, MYORG, LOC730098, AL162231.2, ENSG00000261215, PIGO, PIGO-AS1, ATOSB, UNC13B, RUSC2, TESK1,
ENSG00000288586, LOC101926948, SHB, ENSG00000255872, FRG1HP, TJP2, ZFAND5, ENSG00000288865, PRUNE2, UBQLN1, UBQLN1-AS1, GKAP1, LOC124900638, HNRNPK, RMI1, AL353743.2, KIF27P2, NXNL2, SECISBP2, AUH, ROR2, MIRLET7A1HG, ENSG00000158169, PTCH1, ERCC6L2-AS1,
ERCC6L2, CDC14B, TSTD2, NCBP1, ANP32B, NR4A3, TEX10, SLC44A1, ZNF462, CTNNAL1, TMEM245, PTPN3, PALM2AKAP2, TXN, DNAJC25, DNAJC25-GNG10, LRRC37A5P, UGCG, PTBP3, HSDL2, FKBP15, SLC31A1, PRPF4, CDC26, POLE3,
C9orf43, RGS3, TMEM268, TNC, FBXW2, B3GALT9, C5, CNTRL, GSN, LHX6, DENND1A, GAPVD1, FPGS, AK1, PIP5KL1, DPM2, BBLN, CIZ1, SLC27A4, SPTAN1, LOC101929270, DYNC2I2, SET, ENSG00000234705, ZDHHC12,
ENSG00000223478, LRRC8A, KYAT1, SH3GLB2, AL592211.2, DOLPP1, CRAT, PTPA, AL161785.2, LINC01503, AL353803.4, LOC124900275, NTMT1, PRRX2, TOR1A, ASS1, ENSG00000289933, PRRC2B, TSC1, GFI1B, BRD3OS, WDR5, RNU6ATAC, CAMSAP1, ENSG00000238058,
GPSM1, SEC16A, NOTCH1, NALT1, MIR4674, PHPT1, ENSG00000288873, ENSG00000148362, ABCA2, GRIN1, MIR3621, NELFB, BX255925.4, EHMT1, ARRDC1-AS1, CD99, TBL1X, AP1S2, MED14, ENSG00000234636, USP9X, DDX3X, UBA1, TFE3, WDR45,
ENSG00000288053, PLP2, DLG3, DLG3-AS1, SNX12, SLC16A2, ATRX, IRS4, ENSG00000237863, TMEM164, CUL4B, CHCHD2P1, STAG2, ENSG00000232412, APLN, ZDHHC9, UTP14A, BCORL1, ZNF280C, PABIR3, PABIR2, RTL8A, L1CAM, HCFC1, FLNA,
AC245140.3, UBL4A, SLC10A3, FUNDC2, SPRY3, ENSG00000268903, MTND2P28, MTND1P23, MTCO3P12, MTATP8P1, MTATP6P1, FAM41C, AL645608.2, NOC2L, PLEKHN1, AL645608.7, ISG15, HES4, AL645608.1, LOC100288175, ENSG00000217801, C1orf159, AL390719.3, LINC01342, MIR429,
MIR200A, AL390719.2, SDF4, B3GALT6, AL162741.1, UBE2J2, PUSL1, AL139287.1, INTS11, CPTP, TAS1R3, DVL1, AURKAIP1, CCNL2, MRPL20-AS1, MRPL20, LINC01770, ATAD3B, ENSG00000284740, ENSG00000290916, ATAD3A, SSU72-AS1, SSU72, ENSG00000274481, AL691432.2,
MMP23B, ENSG00000269737, SLC35E2B, ENSG00000215790, TMEM52, GABRD, AL590822.1, LOC124903824, ENSG00000269896, MORN1, RER1, PANK4, HES5, AL139246.5, ENSG00000238164, PRXL2B, ENSG00000289610, TTC34, AL592464.2, AL592464.1, ACTRT2, PRDM16-DT, ARHGEF16, MEGF6, AL513320.1,
WRAP73, TP73, ENSG00000227589, ENSG00000276189, GFOD3P, RN7SL574P, AL365330.1, LRRC47, ENSG00000233304, LINC02780, ENSG00000289893, ENSG00000285629, RPL22, RNF207, ICMT, ICMT-DT, HES3, GPR153, ACOT7, AL031848.2, ESPN, TNFRSF25, RNU6-731P, NOL9, TAS1R1,
CAMTA1, ENSG00000237436, ENSG00000237402, Z98884.1, PARK7, AL034417.3, ERRFI1, ENSG00000238290, ENSG00000232848, RNU1-7P, AL358876.2, SLC45A1, RPL27P3, SLC2A7, GPR157, MIR34A, H6PD, SPSB1, BX323043.1, AL928921.1, TMEM201, ENSG00000271264, ENSG00000280113, CTNNBIP1, LZIC,
NMNAT1, AL357140.2, PGD, CENPS-CORT, CORT, DFFA, ENSG00000215785, UBIAD1, DISP3, AL590989.1, FBXO2, FBXO44, FBXO6, DRAXIN, AGTRAP, C1orf167-AS1, NPPB, RNU5E-1, AL021155.5, ENSG00000270914, MIIP, RN7SL649P, TNFRSF8, TNFRSF1B, MIR7846,
MIR4632, LINC02766, RNU6ATAC18P, AADACL4, AADACL3, ENSG00000215909, ENSG00000289380, AL357873.1, KAZN, TMEM51-AS2, EFHD2, LOC124903852, CTRC, CASP9, AGMAT, ENSG00000237301, AL121992.2, TMEM82, UQCRHL, SPEN, SPEN-AS1, ENSG00000270620, ZBTB17, SRARP, AL355994.3,
ENSG00000227959, EPHA2, ARHGEF19-AS1, ENSG00000291077, ENSG00000237276, CPLANE2, ENSG00000233929, FBXO42, SZRD1, NECAP2, AL137802.1, AL137798.1, ENSG00000283773, ENSG00000186301, CROCCP2, LINC03126, MFAP2, AL049569.1, PADI2, PADI3, RCC2-AS1, ENSG00000290096, ARHGEF10L, ENSG00000236648, ACTL8,
ENSG00000280222, ENSG00000225387, PAX7, IFFO2, EMC1-AS1, MRTO4, SLC66A1, AKR7A2, TMCO4, UBXN10, PLA2G2C, VWA5B1, LOC124903871, ENSG00000289402, PINK1, MIR6084, KIF17, HP1BP3, EIF4G3, AL031005.2, NBPF3, HSPG2, ENSG00000283234, LINC00339, LINC01635,
ENSG00000289694, WNT4, MIR4418, ENSG00000279625, EPHA8, C1QC, MIR4684, AL512444.1, LUZP1, HTR1D, AL109936.6, HNRNPR, ZNF436, ZNF436-AS1, AL109936.2, E2F2, ID3, RPL11, LYPLA2, GALE, HMGCL, H3P1, SRSF10, ENSG00000215905, MYOM3,
IL22RA1, STPG1, RCAN3, RCAN3AS, NCMAP, ENSG00000264443, SRRM1, AL445648.1, MIR4425, ENSG00000285823, AL050344.1, SYF2, AL031432.4, RSRP1, AL031432.3, TMEM50A, ENSG00000259984, RHCE, MACO1, LDLRAP1, MAN1C1, SELENON, ENSG00000255054, MTFR1L, AL020996.1,
ENSG00000252190, LOC124900433, SLC30A2, AL391650.2, PDIK1L, FAM110D, ZNF593OS, CNKSR1, ENSG00000278572, CEP85, UBXN11, LIN28A, RPL17P9, HMGN2, RPS6KA1, LOC124904769, AL512408.1, ENSG00000290006, PIGV, ENSG00000287810, ZDHHC18, SFN, GPATCH3, NR0B2, TRNP1,
TENT5B, RPL18AP5, ENSG00000225990, GPR3, FO393419.2, WASF2, AL445490.1, RNU6-949P, CHMP1AP1, FAM76A, AL020997.5, ENSG00000230833, ENSG00000231344, STX12, AL020997.2, PPP1R8, ENSG00000286433, RPA2, XKR8, AL512288.1, ENSG00000228943, ENSG00000214812, PTAFR, ATP5IF1, ENSG00000290123,
MED18, PHACTR4, RNU6ATAC27P, SNHG3, ENSG00000231468, ENSG00000279443, TRNAU1AP, SNORA16A, GMEB1, ENSG00000289291, AL009181.1, EPB41, TMEM200B, SRSF4, MECR, AL137076.1, MATN1-AS1, AL137857.1, MIR4420, LAPTM5, AL137027.1, LINC01778, RN7SKP91, LOC400748, ENSG00000237329,
PUM1, ENSG00000229447, SNRNP40, ZCCHC17, ENSG00000284543, TINAGL1, ENSG00000229167, HCRTR1, ADGRB2, AL354919.2, KHDRBS1, TMEM39B, AL445248.1, MIR5585, TXLNA, IQCC, ENSG00000224066, EIF3I, MTMR9LP, ENSG00000290045, FAM167B, LCK, HDAC1, MARCKSL1, AL109945.1,
BSDC1, ENSG00000229259, ENSG00000254553, ZBTB8B, SYNC, AC114489.1, S100PBP, YARS1, TMEM54, AL031602.2, RNF19B, ENSG00000278966, AK2, TRIM62, ZNF362, AL513327.1, ZSCAN20, LOC100422287, AL121988.1, SMIM12, DLGAP3, TMEM35B, ENSG00000284773, ZMYM6, ENSG00000271741,
ZMYM4, LOC124900419, NCDN, KIAA0319L, C1orf216, AGO1, TEKT2, LOC100128093, COL8A2, RN7SL131P, THRAP3, EVA1B, LSM10, RNU4-27P, SNORA63C, OSCP1, CSF3R, LOC124904027, RNA5SP43, ZC3H12A, LITATS1, MEAF6, ENSG00000232273, DNALI1, ENSG00000237749,
RSPO1, AIRIM, EPHA10, MANEAL, AL929472.3, INPP5B, FHL3, POU3F1, MIR3659HG, ENSG00000223589, LINC01343, HSPA5P1, AL354702.2, RHBDL2, RNU6-605P, NDUFS5, MACF1, BMP8A, PPIEL, PABPC4, SNORA55, AL035404.2, HPCAL4, LINC02811, MYCL-AS1,
MYCL, ENSG00000228477, ENSG00000226745, RLF, RNU6-1237P, ZMPSTE24, ENSG00000259943, SMAP2, ZNF684, ENSG00000236505, AL356379.2, RIMS3, KCNQ4, AC119677.1, SLFNL1-AS1, SLFNL1, AC093151.8, ENSG00000204060, HIVEP3, ENSG00000287587, ENSG00000227538, GUCA2A, FOXJ3, ZMYND12, PPCS,
ENSG00000236876, YBX1, ENSG00000285728, P3H1, C1orf50, ENSG00000283580, TMEM269, ZNF691, ZNF691-DT, ENSG00000233708, ENSG00000225099, ENSG00000288955, ATP6V0CP4, AC099795.1, EBNA1BP2, CFAP57, MIR6733, RNA5SP46, TIE1, AL139289.3, ELOVL1, ENSG00000288772, MED8, SZT2, SZT2-AS1,
MIR6735, HYI, HYI-AS1, KDM4A, ENSG00000284989, ST3GAL3, ENSG00000236200, ARTN, ATP6V0B, ENSG00000285649, B4GALT2, LOC107984948, ENSG00000227994, ERI3, RNU5F-1, RNU5D-1, RPS8, SNORD46, AL592166.1, SNORD55, BEST4, BTBD19, ENSG00000226499, EIF2B3, ENSG00000232369,
UROD, HECTD3, LINC01144, HPDL, AKR1A1, ENSG00000280836, ENSG00000281133, ENSG00000281112, ENSG00000281825, AL604028.1, KLHL27, MAST2, AL358075.1, PIK3R3, POMGNT1, LURAP1, UQCRH, NSUN4, ENSG00000232022, ENSG00000291138, LINC01398, DMBX1, TMEM275, MKNK1, ATPAF1,
EFCAB14-AS1, EFCAB14, CYP4X1, TUBAP9, PDZK1IP1, AL135960.1, TAL1, STIL, FOXD2, LINC01738, TRABD2B, ENSG00000235105, AGBL4, RPS2P11, DMRTA2, AL049637.2, ENSG00000237130, FAF1, ENSG00000213478, RNF11, AL162430.2, TTC39A, RNU6-877P, EPS15-AS1, ENSG00000227742,
SLC25A6P3, GAPDHP51, AL050343.3, KTI12, AL445685.1, ENSG00000285839, BTF3L4, ZFYVE9, ENSG00000228407, PDCL3P6, SHISAL2A, COA7, RNU6-969P, SCP2, ENSG00000264834, ENSG00000266188, ENSG00000237279, PODN, ENSG00000277397, CPT2, CZIB, CZIB-DT, AL355483.1, LRP8, RNU7-95P,
GLIS1, LOC124900439, LDLRAD1, ENSG00000280378, TMEM59, AL357673.2, SSBP3, AL035415.1, ENSG00000287582, LINC02784, ACOT11, ENSG00000237453, TTC22, DHCR24, ENSG00000233203, AC096536.2, PRKAA2, DAB1, ENSG00000236888, OMA1, AL035411.3, TACSTD2, MYSM1, JUN, LOC101926907,
ENSG00000290013, LINC02777, NFIA-AS2, PATJ, ENSG00000271200, RPS15AP7, L1TD1, KANK4, USP1, ATG4C, RNA5SP49, LINC00466, FOXD3, FOXD3-AS1, MIR6068, ENSG00000116652, UBE2U, LINC01359, ENSG00000288804, AK4, LEPR, LEPROT, PDE4B, DNAI4, MIER1,
ENSG00000289394, C1orf141, RNU6-387P, SERBP1, ENSG00000235200, ENSG00000238139, GNG12-AS1, LOC100133029, DIRAS3, ENSG00000234383, WLS, DEPDC1, DEPDC1-AS1, LRRC7, PIN1P1, SRSF11, AL353771.1, ANKRD13C, ANKRD13C-DT, NEGR1, AL513166.1, LHX8, ACADM, ENSG00000230863, MSH4,
ST6GALNAC3, AK5, FUBP1, DNAJB4, AC103591.3, PSAT1P3, AL353651.1, PRKACB, ENSG00000271576, ENSG00000213540, SAMD13, RPF1, CTBS, ENSG00000284882, ENSG00000289881, DNAI3, SYDE2, C1orf52, BCL10, ENSG00000223653, AC092807.3, COL24A1, ENSG00000224466, SH3GLB1, CLCA4-AS1,
SELENOF, LINC01140, LMO4, PKN2-AS1, PKN2, GTF2B, KYAT3, RBMXL1, ENSG00000228175, ZNF326, ZNF644, CDC7, ENSG00000241318, BRDT, C1orf146, RPAP2, GLMN, H3P3, DIPK1A, ENSG00000289544, TMED5, CCDC18, ENSG00000225297, DR1, ENSG00000223745,
FNBP1L, GCLM, ARHGAP29, ARHGAP29-AS1, F3, ENSG00000288736, SLC44A3-AS1, ALG14, TLCD4, TLCD4-RWDD3, ENSG00000228502, PTBP2, DPYD, AC104453.1, SNX7, PLPPR5, PLPPR5-AS1, PLPPR4, SLC35A3, AC118553.1, ENSG00000283761, RNU6-750P, SLC71A1, ENSG00000288826, TRMT13,
SASS6, DBT, ENSG00000230287, ENSG00000215871, GPR88, EXTL2, AC104506.1, DPH5, DPH5-DT, S1PR1, ENSG00000225938, ENSG00000230932, AL355306.2, PRMT6, NTNG1, ENSG00000289612, ENSG00000283354, GPSM2, CLCC1, ENSG00000237349, WDR47, TAF13, CFAP276, CELSR2, PSMA5,
ATXN7L2, CYB561D1, GNAT2, AL450468.2, CSF1, AL160006.1, SLC6A17, KCNC4-DT, AL358215.2, CYMP-AS1, ENSG00000237415, CEPT1, C1orf162, RNU6-792P, RAP1A, RNU6-151P, INKA2, KCND3, LINC01750, CTTNBP2NL, WNT2B, RHOC, LINC01356, ENSG00000224167, ENSG00000228040,
ENSG00000229020, SLC16A1, ENSG00000226419, RPS15P1, MAGI3, PHTF1, DCLRE1B, AP4B1, ENSG00000270780, SYT6, NRAS, SIKE1, VANGL1, SLC22A15, ATP1A1, AL390066.2, CD58, IGSF3, LINC02868, PTGFRN, AL157904.1, VTCN1, TENT5C, TENT5C-DT, LOC105378933,
AL139420.2, PHGDH, ZNF697, SEC22B, RNVU1-23, NBPF20, GPHRA, NBPF25P, CD160, POLR3C, RNF115, ANKRD35, ENSG00000244619, PEX11B, GNRHR2, LIX1L-AS1, LIX1L, AC243547.2, RNVU1-6, AC239799.2, NOTCH2NLA, LOC124904613, PRKAB2, ENSG00000180867, AC242426.2,
CCT8P1, CHD1L, OR13Z3P, LOC128071544, GJA5, GPHRB, AC239803.1, PDZK1P1, LINC02804, ENSG00000232265, ENSG00000235988, AC245100.1, RNVU1-1, MIR6077, RNVU1-3, ENSG00000274020, ENSG00000285062, NOTCH2NLB, PDE4DIP, ENSG00000286185, NOTCH2NLC, OTUD7B, VPS45, ENSG00000285184, PLEKHO1,
ANP32E, APH1A, C1orf54, MRPS21, TARS2, MIR6878, ADAMTSL4, MIR4257, ENSG00000203804, LOC107985203, U4, HORMAD1, ENSG00000236713, ARNT, SETDB1, CERS2, RNU6-884P, C1orf56, GABPB2, AL592424.1, TIPE2, LYSMD1, ENSG00000163156, RFX5, RFX5-AS1,
POGZ, LOC124900437, TUFT1, AL365436.2, SNX27, AL391335.1, RNU6-1062P, OAZ3, AL589765.2, TDRKH, TDRKH-AS1, S100A10, AL450992.1, FLG-AS1, LCE2D, RPLP0P4, ENSG00000237008, S100A7A, S100A4, S100A16, CHTOP, ENSG00000271853, AL162258.2, ILF2, NPR1,
SLC27A3, ENSG00000236327, GATAD2B, LOC101928059, CRTC2, SLC39A1, AL358472.4, CREB3L4, RPS27, RPL34P5, ENSG00000231837, RN7SL431P, TPM3, CFAP141, UBAP2L, IL6R, CHRNB2, LOC107985206, PMVK, AL451085.1, PYGO2, ENSG00000271380, SHC1, MIR4258, FLAD1,
ZBTB7B, EFNA3, EFNA1, ENSG00000223452, ENSG00000273088, MUC1, THBS3-AS1, ENTREP3, SCAMP3, CLK2, HCN3, PKLR, FDPS, MIR555, AL353807.2, ENSG00000287839, ENSG00000203761, SNORA80E, SCARNA4, ARHGEF2-AS1, UBQLN4, RAB25, SEMA4A, LOC124900449, TMEM79,
SMG5, GLMP, TSACC, CCT3, RHBG, MIR9-1, ENSG00000289593, IQGAP3, NAXE, BCAN, ENSG00000272068, BCAN-AS2, AL590666.4, AL590666.3, AL590666.1, MRPL24, HDGF, NTRK1, LRRC71, ETV3, KIRREL1, ENSG00000226520, HMGN1P5, CADM3, DUSP23,
ENSG00000279430, IGSF9, LINC01133, RPL27AP2, PIGM, AL121987.1, IGSF8, PEA15-AS1, DCAF8-DT, DCAF8, PEX19, NHLH1, VANGL2, SLAMF1, ITLN1, LOC101928372, LOC124904441, ENSG00000233691, TSTD1, ENSG00000270149, ENSG00000228917, PFDN2, NIT1, LOC124900457, UFC1,
USP21, AL590714.1, PPOX, ENSG00000290115, B4GALT3, NDUFS2, FCER1G, NR1I3, COMMD6P1, HSPA6, RPS23P10, HSPA7, RPS23P9, LOC100422526, OLFML2B, NOS1AP, UAP1, ENSG00000259788, NUF2, RGS5, LOC127814295, HMGB3P6, PBX1, LMX1A, RXRG,
LRRC52-AS1, AL356441.1, MGST3, RPL21P27, ALDH9A1, ENSG00000215838, TMCO1, ENSG00000224358, LOC100420658, LOC112268276, AL596087.3, CNN2P10, POGK, DUTP6, MAEL, ILDR2, STYXL2, LINC01363, AL359962.1, AL359962.2, CREG1, RPS18P4, Z99943.1, ENSG00000250762, MPC2,
DCAF6, TIPRL, SFT2D2, ENSG00000227722, ENSG00000289466, BLZF1, NME7, CCDC181, ENSG00000234604, F5, FIRRM, METTL18, ENSG00000288139, LINC01681, Z97200.1, PRRC2C, MYOCOS, MYOC, ENSG00000233328, VAMP4, METTL13, ENSG00000213060, SUCO, ENSG00000229785, ENSG00000279061,
AL031599.1, PRDX6, PRDX6-AS1, ANKRD45, ENSG00000285777, RN7SKP160, DARS2, CENPL, ZBTB37, GAS5, RNA5SP68, RC3H1, RC3H1-DT, ENSG00000237249, MRPS14, TNN, KIAA0040, ENSG00000236021, ASTN1, RASAL2, RASAL2-AS1, TEX35, LOC101928866, RALGPS2, FAM20B,
TOR3A, ABL2, AXDND1, TDRD5, ENSG00000229407, TOR1AIP2, QSOX1, ENSG00000230124, XPR1, ENSG00000225857, KIAA1614, AL162431.1, STX6, LINC01732, AL358393.1, CACNA1E, AL355482.2, ENSG00000228918, RPL18P2, RNASEL, LINC01686, ENSG00000271269, NPL, DHX9, ENSG00000287808,
RNA5SP71, KRT18P28, AL354953.1, NMNAT2, RGL1, ARPC5, COLGALT2, EDEM3, ENSG00000273004, MCRIP2P2, AL133553.1, ENSG00000288562, PTGS2, ENSG00000273129, ENSG00000225811, BRINP3, BRINP3-DT, LINC01720, ENSG00000238108, AL359081.1, ZNF101P2, RO60, UCHL5, CDC73, KCNT2,
CFHR5, ASPM, ENSG00000221879, DENND1B, ENSG00000236278, ENSG00000227747, ENSG00000290125, ENSG00000229220, ENSG00000233827, AC104461.1, ZNF281, LOC124900414, KIF14, RPL34P6, INAVA, KIF21B, AL358473.1, ASCL5, AC103925.1, PKP1, ENSG00000286600, LAD1, AC119427.1, TNNI1, LOC124904582,
PHLDA3, CSRP1, CSRP1-AS1, AC092800.1, RNU6-501P, ENSG00000235121, MIR1231, SHISA4, RNPEP, ELF3, AL691482.3, ENSG00000232296, ENSG00000235811, CRIP1P3, PTPN7, PTPRVP, LOC100420423, KDM5B, KLHL12, ADIPOR1, CYB5R1, ENSG00000234761, ENSG00000290909, MYBPH, LINC01353,
BTG2, RNU6-487P, OPTC, ENSG00000236035, ZC3H11A, ZBED6, LINC00303, SOX13, AL592146.2, AL592146.1, GOLT1A, PLEKHA6, ENSG00000226330, MDM4, ENSG00000236779, RNA5SP74, AL512306.3, ENSG00000240219, RNA5SP75, NFASC, AC096675.1, RPL13AP11, RBBP5, TMCC2, NUAK2,
KLHDC8A, LEMD1-AS1, MIR135B, LEMD1, BLACAT1, CDK18, RNU2-19P, SLC60A1, ELK4, LOC124900423, RAB29, AC119673.1, SLC41A1, ENSG00000286619, LOC124900428, RASSF5, EIF2D, DYRK3, DYRK3-AS1, IL10, C1orf116, PFKFB2, YOD1, CR1L, CD46P1,
CD46, ENSG00000234219, ENSG00000203709, ENSG00000289071, AL356275.1, CD34, ENSG00000284237, PLXNA2, AC092810.3, ENSG00000224540, MIR205HG, LAMB3, IRF6, ENSG00000289700, UTP25, SERTAD4, ENSG00000203706, ST13P19, HHAT, KCNH1, ENSG00000226986, AC092017.4, TRAF5, RD3, AC105275.1,
SLC30A1, AL356310.1, AC096637.1, LPGAT1, LPGAT1-AS1, SNORA16B, PACC1, NENF, LOC105372906, ATF3, GARIN4, AL590648.2, ENSG00000226036, BATF3, FLVCR1, FLVCR1-DT, ENSG00000282718, VASH2, ANGEL2, RPS6KC1, AC011700.1, AL606537.1, ENSG00000283518, KRT18P12, CENPF,
ENSG00000250536, KCNK2, AL450990.1, ENSG00000226013, ESRRG, AC096642.1, SLC30A10, EPRS1, BPNT1, IARS2, MIR215, RAB3GAP2, MARK1, HLX, HLX-AS1, ENSG00000289142, LINC02817, TAF1A, TAF1A-AS1, MIA3, BROX, AIDA, ENSG00000289880, LOC105372984, DISP1,
TP53BP2, ENSG00000288999, SEPTIN7P13, ENSG00000291068, LOC124900425, DEGS1, NVL, CNIH4, CNIH3, CNIH3-AS2, DNAH14, LBR, ENSG00000234476, AC092811.1, ENSG00000289962, AC099066.1, LEFTY3P, EPHX1, AL591895.1, TMEM63A, AL117348.1, LINC01703, LIN9, ENSG00000289348, PARP1,
ITPKB, AL353689.3, ENSG00000236636, FAM133FP, JMJD4, LOC105373289, PRSS38, ARF1, GUK1, GJC2, IBA57, H3-4, H2AC25, H2BC26, H2BC27P, RNF187, ENSG00000279306, ENSG00000215811, RNA5SP19, RNA5SP162, RNA5S12, RNA5S17, RNA5SP18, ENSG00000183929, RHOU,
ENSG00000229840, LINC02815, RAB4A, RAB4A-AS1, ENSG00000288862, RN7SKP276, AL160004.1, NUP133, ENSG00000223635, ABCB10, ENSG00000229367, URB2, TAF5L, GALNT2, CAPN9, C1orf198, RN7SL837P, TTC13, ARV1, FAM89A, TRIM67, SPRTN, EXOC8, ENSG00000287450, ENSG00000274121,
NTPCR, KCNK1, ENSG00000289305, SLC35F3, AL713868.1, LOC124904553, MIR4671, TARBP1, AL161640.1, LOC124900421, IRF2BP2, ENSG00000228044, AL160408.4, ENSG00000282097, LINC02971, LINC01348, ARID4B, GGPS1, TBCE, GNG4, ENSG00000235674, LYST, ENSG00000229291, ENSG00000235371, AL122018.2,
ENSG00000237922, LGALS8, LGALS8-AS1, AL359921.1, HEATR1, ACTN2, MTR, MT1HL1, KRT18P32, CHRM3, FMN2, ENSG00000234872, ENSG00000215802, OPN3, CHML, AL133390.1, RPL6P3, BECN2, MAP1LC3C, TUBB8P6, PLD5, LOC100420879, CEP170, ENSG00000289055, SPMIP3,
ENSG00000225401, CATSPERE, DESI2, ENSG00000232059, AL451007.2, C1orf202, BX323046.2, COX20, HNRNPU, BX323046.1, RNU6-947P, KIF26B, SMYD3, TFB2M, CNST, SCCPDH, ENSG00000252011, ZNF695, ZNF670-ZNF695, ZNF670, ZNF669, FGFR3P6, ENSG00000227671, ENSG00000290683, ZNF496,
GCSAML, ENSG00000283369, AL390860.1, LOC102724446, OR9H1, ENSG00000232908, OR11L1, TRIM58, OR2T6, ENSG00000229703, SH3BP5L, MIR3124, ZNF672, PGBD2, TUBB8, ZMYND11, RNA5SP298, DIP2C, IDI2, IDI1, LINC00200, AL392083.1, ADARB2, ENSG00000234170, LOC105376350,
ENSG00000231743, ENSG00000289597, PITRM1, AL139280.1, ENSG00000289882, ENSG00000229672, KLF6, ENSG00000288755, LINC02639, ENSG00000226005, LOC107984195, AKR1E2, U8, AKR1C3, LINC02561, NET1, LOC105376380, ENSG00000242147, ENSG00000228685, ASB13, GDI2, AL596094.1, RPL32P23, RBM17, MIR3155A,
MIR3155B, LINC02649, PRKCQ, LINC02648, TAF3, GATA3, GATA3-AS1, CELF2-AS1, ENSG00000280086, USP6NL, USP6NL-AS1, ECHDC3, PROSER2, PROSER2-AS1, RNU6-1095P, CDC123, NUDT5, RN7SL198P, ENSG00000289395, ENSG00000252438, ENSG00000203414, ENSG00000237540, MCM10, UCMA, PHYH,
SEPHS1, ENSG00000289585, LOC105376419, BEND7, ENSG00000227175, ENSG00000229751, FRMD4A, SUV39H2, ENSG00000272853, DCLRE1C, OR7E110P, ACBD7, RPP38, RPP38-DT, MINDY3, RNU2-18P, C1QL3, AL353576.1, TRDMT1, ST8SIA6-AS1, ST8SIA6, HACD1, STAM, STAM-DT, SLC39A12,
NSUN6, ARL5B, PLXDC2, LOC124902388, ENSG00000289528, ENSG00000279631, BMI1, AL158211.3, LOC124902392, OTUD1, AL512603.2, KIAA1217, ENSG00000279029, ENSG00000289188, ENKUR, THNSL1, GPR158, RNA5SP306, MYO3A, GAD2, ENSG00000236894, PDSS1, ENSG00000279212, AL390961.2, ABI1,
FAM238C, ANKRD26, MASTL, YME1L1, LRRC37A6P, PTCHD3, ODAD2, AL390866.1, AL355501.1, RN7SKP39, WAC, ENSG00000254635, RNU6-1067P, BAMBI, RNU6-270P, SVIL, RN7SL241P, ENSG00000241621, NIFKP1, CCND3P1, LOC105376478, ENSG00000289898, ZNF438, AL359546.1, LOC124906892,
ENSG00000231245, ENSG00000228816, RN7SL847P, ENSG00000233387, AL121748.1, ELOBP4, RNU6-193P, ENSG00000283000, ATP6V1G1P4, MIR4683, ENSG00000287528, ENSG00000288893, ENSG00000227313, ZNF248, ENSG00000236514, ZNF33A, ENSG00000235964, ZNF37A, ENSG00000283930, ENSG00000290535, SEPTIN7P9, SLC9B1P3, LINC00839, ZNF37BP, EIF3LP2,
LINC01518, BMS1, LINC01264, CSGALNACT2, CSGALNACT2-DT, RASGEF1A, LINC02633, ENSG00000230555, ZNF487, RNU7-193P, ZNF239, ZNF32, ENSG00000228426, ENSG00000226808, ENSG00000237590, AL137026.3, CXCL12, RASSF4, TMEM72-AS1, AL353801.3, ZNF22-AS1, ZNF22, ENSG00000236442, ENSG00000290529, ENSG00000275312,
AL358394.1, ALOX5, LOC102724323, MARCHF8, ZFAND4, ENSG00000228702, WASHC2C, ENSG00000290460, ENSG00000270434, ENSG00000263482, GPRIN2, RN7SL248P, SHLD2P1, ENSG00000215097, BMS1P1, GDF10, ENSG00000254929, MAPK8, ARHGAP22, WDFY4, RPL13AP19, AC060234.1, MIR4294, VSTM4, AL138760.1,
ERCC6, CHAT, C10orf53, OGDHL, TIMM23B-AGAP6, TIMM23B, PARG, WASHC2A, WASHC2EP, ENSG00000226200, ENSG00000231588, ASAH2B, AL589794.2, PRKG1, DKK1, PRKG1-AS1, THAP12P3, IPMK, CISD1, ENSG00000226557, ENSG00000122872, ENSG00000254271, RHOBTB1, LOC107984236, LINC00845,
TMEM26-AS1, CABCOCO1, AL451049.1, ENSG00000289834, RTKN2, ADO, RNU6-543P, ENSG00000235816, JMJD1C, JMJD1C-AS1, LOC124902439, ENSG00000235489, ENSG00000270754, AL592466.1, CTNNA3, RPL21P92, RN7SL394P, AL133551.1, RNU6-523P, MYPN, RUFY2, RPL26P29, DNA2, ENSG00000214881, TET1,
STOX1, DDX50, ENSG00000214875, ACTBP14, SRGN, SUPV3L1, TACR2, TSPAN15, NEUROG3, LOC101929021, FAM241B, MACROH2A2, SAR1A, NODAL, PALD1, PRF1, ADAMTS14, LINC02622, UNC5B, SLC29A3, CDH23-AS1, VSIR, MIR7152, ENSG00000289592, AC022392.1,
ENSG00000226701, DDIT4, RNU6-805P, MCU, ENSG00000232646, P4HA1, NUDT13, ECD, FAM149B1, MRPS16, ENSG00000227540, CFAP70, ANXA7, RNU6-883P, AC073389.1, SYNPO2L-AS1, SYNPO2L, ENSG00000270808, SEC24C, LOC124902453, POFUT4, ENSG00000279689, CHCHD1, ENSG00000288823, ZSWIM8-AS1,
ENSG00000224195, AC022400.2, PLAU, ADK, AP3M1, ENSG00000213525, ENSG00000237882, DUSP13B, SAMD8, ZNF503, AC010997.3, AC010997.5, AL589863.2, ENSG00000225652, ENSG00000213513, DLG5, POLR3A, RPS24, LINC00856, AC012560.1, ZCCHC24, ENSG00000259021, MBL3P, AL132656.3, ENSG00000224886,
NUTM2B-AS1, ENSG00000229616, MAT1A, DYDC2, DYDC1, PRXL2A, ENSG00000226659, CERNA2, AL844892.2, WAPL, WAPL-DT, LDB3, RNU1-19P, SNCG, MMRN2, SHLD2, AL157893.2, MINPP1, MIR4678, ENSG00000286445, ATAD1, CFL1P1, PTEN, KLLN, MLDHR,
LIPA, IFIT5, ENSG00000232229, ANKRD1, ENSG00000289512, HECTD2, TNKS2, TNKS2-DT, FGFBP3-AS1, ENSG00000236493, HHEX, CYP26A1, RNA5SP323, PLCE1, AL138759.1, CCNJ, ZNF518A, AC021037.1, TM9SF3, ENSG00000232875, SLIT1, LOC112268065, ARHGAP19, ARHGAP19-SLIT1, FRAT1,
FRAT2, ENSG00000225850, AL355490.2, PGAM1, R3HCC1L, MIR4685, HPSE2, ENSG00000257582, NKX2-3, COX15, CUTC, ENSG00000285932, DNMBP, ENSG00000232230, ENSG00000270623, ERLIN1, PHB1P9, CWF19L1, SCD, ENSG00000231188, OLMALINC, ENSG00000289301, PAX2, SLF2, AL138762.1,
SEMA4G, LZTS2, SFXN3, KAZALD1, KAZALD1-DT, ENSG00000288844, LBX1, LBX1-AS1, BTRC, RNU2-59P, FGF8, OGA, KCNIP2-AS1, KCNIP2, ARMH3, HPS6, PPRC1, NOLC1, PITX3, CUEDC2, MIR146B, ACTR1A, SUFU, ENSG00000228657, ARL3,
SFXN2, ENSG00000213277, NT5C2, TAF5, MIR1307, NEURL1, SH3PXD2A, ENSG00000289744, LOC102724351, SLK, SFR1, MIR609, GSTO2, ITPRIP, RNA5SP325, XIAPP1, SMNDC1, DUSP5, LOC105378482, SMC3, RBM20, ENSG00000289954, PDCD4, ENSG00000203497, RPL13AP6,
ADRA2A, MIR6715A, MIR6715B, CASP7, NHLRC2, DCLRE1A, CCDC186, MIR2110, ABLIM1, LOC101927692, ENO4, SHTN1, AC023283.1, VAX1, EMX2, RAB11FIP2, CASC2, PRLHR, NANOS1, LINC03036, EIF3A, ENSG00000289126, ENSG00000271343, MIR4681, RGS10,
TIAL1, INPP5F, MCMBP, SEC23IP, PLPP4, ATE1, ENSG00000226864, NSMCE4A, AC063960.1, TACC2, PLEKHA1, C10orf88, PSTK, HMX3, CHST15, FAM53B, EEF1AKMT2, ENSG00000258539, AL731577.2, ENSG00000289280, CTBP2, AL157888.1, TEX36-AS1, EDRF1, EDRF1-DT,
AL158835.2, ADAM12, GLRX3, PPP2R2D, AL162274.2, AL162274.1, ENSG00000235010, DPYSL4, STK32C, LRRC27, LINC02870, INPP5A, UTF1, ADAM8, TUBGCP2, ZNF511, ZNF511-PRAP1, CALY, FUOM, ECHS1, PAOX, SCART1, BET1L, MIR6743, SIRT3,
ENSG00000289568, PGGHG, IFITM2, ENSG00000288681, IFITM1, IFITM3, AC136475.5, PKP3, AC137894.3, LOC124906938, LMNTD2-AS1, RASSF7, LMNTD2, MIR210, MIR210HG, IRF7, TMEM80, EPS8L2, GATD1, GATD1-DT, ENSG00000279672, CEND1, SLC25A22, PANO1, RPLP2,
CD151, AP006621.1, CHID1, MUC6, LINC02688, AC061979.1, TOLLIP, ENSG00000285985, AC091196.1, KRTAP5-2, KRTAP5-3, KRTAP5-4, IFITM10, CTSD, AC068580.1, MIR483, IGF2-AS, ASCL2, RNU6-878P, TSSC4, KCNQ1, CDKN1C, PHLDA2, OSBPL5, MRGPRE,
ENPP7P15, TRPC2, NUP98, PGAP2, RHOG, ENSG00000206976, RRM1, TRIM21, ENSG00000291144, C11orf40, HBB, OR51B4, OR51B5, OR51M1, TRIM6, TRIM6-TRIM34, TRIM5, APBB1, LOC644169, DNHD1, TPP1, AC091564.6, ENSG00000255390, ZNF215, AC087280.2,
ZNF214, NLRP14, RBMXL2, PPFIBP2, SYT9-AS1, TUB, RNA5SP330, IPO7, ZNF143, ZNF143-AS1, SWAP70, SBF2, AC011092.3, ENSG00000254554, ADM, AMPD3, IRAG1, EIF4G2, LOC101928053, ZBED5, ZBED5-AS1, LOC124902629, ENSG00000289919, ENSG00000289976, GALNT18-AS1,
GALNT18, ENSG00000286959, DKK3, ENSG00000254680, TEAD1, LINC00958, RASSF10, ENSG00000254670, BMAL1, RN7SKP151, RRAS2, PSMA1, PDE3B, CYP2R1, CALCB, PLEKHA7, ENSG00000290957, RPS13, RPL34P24, NUCB2, USH1C, KCNC1, SERGEF, AC084117.1, LDHAL6A,
UEVLD, ENSG00000279837, TMEM86A, ENSG00000254966, AC103974.2, PTPN5, MRGPRX7P, MRGPRX1, AC023078.1, MRGPRX10P, ZDHHC13, ENSG00000279266, HTATIP2, PRMT3, AC090707.2, ENSG00000171714, SVIP, AC006299.1, ANO3, ENSG00000254819, LGR4, LGR4-AS1, LIN7C, BDNF-AS, BDNF

Transcription factor: WT1 (WT1 transcription factor)
